Organism: Homo sapiens
Source: Harmonizome dataset DisGeNET Gene-Disease Associations
Set type: disease
Association: gene-disease associations curated from genetic association studies
Measurement: genetic association by data aggregation from genome-wide association and other genetic association studies

Genes (77):
- HLA-G (major histocompatibility complex, class I, G)
- IL17A (interleukin 17A)
- OPTC (opticin)
- MMP2 (matrix metallopeptidase 2)
- NANS (N-acetylneuraminate synthase)
- PI3 (peptidase inhibitor 3)
- TNF (tumor necrosis factor)
- IL1A (interleukin 1 alpha)
- GSTM1 (glutathione S-transferase mu 1)
- KNG1 (kininogen 1)
- JAK1 (Janus kinase 1)
- DKK1 (dickkopf Wnt signaling pathway inhibitor 1)
- CDKN2D (cyclin dependent kinase inhibitor 2D)
- CYP2C19 (cytochrome P450 family 2 subfamily C member 19)
- IL10 (interleukin 10)
- IL36G (interleukin 36 gamma)
- GJB2 (gap junction protein beta 2)
- CDKN2A (cyclin dependent kinase inhibitor 2A)
- IL9 (interleukin 9)
- CYP2C9 (cytochrome P450 family 2 subfamily C member 9)
- AOC1 (amine oxidase copper containing 1)
- LANCL1 (LanC like glutathione S-transferase 1)
- MTHFR (methylenetetrahydrofolate reductase)
- CSF2 (colony stimulating factor 2)
- LTA (lymphotoxin alpha)
- CYP1A2 (cytochrome P450 family 1 subfamily A member 2)
- AGER (advanced glycosylation end-product specific receptor)
- TNFSF10 (TNF superfamily member 10)
- TSPAN31 (tetraspanin 31)
- ACE (angiotensin I converting enzyme)
- F9 (coagulation factor IX)
- AGT (angiotensinogen)
- OAT (ornithine aminotransferase)
- ARHGEF2 (Rho/Rac guanine nucleotide exchange factor 2)
- HLA-C (major histocompatibility complex, class I, C)
- IL21 (interleukin 21)
- SLBP (stem-loop histone mRNA binding protein)
- SERPINB2 (serpin family B member 2)
- HDLBP (high density lipoprotein binding protein)
- FAS (Fas cell surface death receptor)
- SUCO (SUN domain containing ossification factor)
- IFNG (interferon gamma)
- XPR1 (xenotropic and polytropic retrovirus receptor 1)
- CD6 (CD6 molecule)
- CD244 (CD244 molecule)
- IL17F (interleukin 17F)
- TGFA (transforming growth factor alpha)
- PSORS1C1 (psoriasis susceptibility 1 candidate 1)
- RPSA (ribosomal protein SA)
- STAM2 (signal transducing adaptor molecule 2)
- IL1B (interleukin 1 beta)
- TP63 (tumor protein p63)
- CYP2D6 (cytochrome P450 family 2 subfamily D member 6 (gene/pseudogene))
- ARMH1 (armadillo like helical domain containing 1)
- HEBP1 (heme binding protein 1)
- CXCR3 (C-X-C motif chemokine receptor 3)
- IL12B (interleukin 12B)
- CARD14 (caspase recruitment domain family member 14)
- SHBG (sex hormone binding globulin)
- RABEPK (Rab9 effector protein with kelch motifs)
- IL23A (interleukin 23 subunit alpha)
- EDN1 (endothelin 1)
- MAPK1 (mitogen-activated protein kinase 1)
- CYP3A4 (cytochrome P450 family 3 subfamily A member 4)
- IRAK1 (interleukin 1 receptor associated kinase 1)
- OR2AG1 (olfactory receptor family 2 subfamily AG member 1)
- AZU1 (azurocidin 1)
- MIF (macrophage migration inhibitory factor)
- IL37 (interleukin 37)
- IL22 (interleukin 22)
- EBNA1BP2 (EBNA1 binding protein 2)
- PSMD7 (proteasome 26S subunit, non-ATPase 7)
- IL17RA (interleukin 17 receptor A)
- FABP2 (fatty acid binding protein 2)
- IL18 (interleukin 18)
- REG1A (regenerating family member 1 alpha)
- CLDN3 (claudin 3)

Gene list: Chronic Small Plaque Psoriasis
Link: https://www.disgenet.org/browser/0/1/0/C0406317
